Disease: Fanconi anemia complementation group O
Species: Mus musculus
Database: Alliance of Genome Resources disease annotations
Description: A Fanconi anemia that has material basis in homozygous mutation in the RAD51C gene on chromosome 17q21-q24.
Identifier: DOID:0111096
Synonyms: FANCO
Parent terms: is a autosomal recessive disease; is a Fanconi anemia
Evidence codes: IEA electronic annotation

Associated genes (1):
- Rad51c (RAD51 paralog C): implicated via orthology, IEA based on RAD51C (Hsa)
